Organism: Homo sapiens
Source: Harmonizome dataset COSMIC Cell Line Gene Mutation Profiles
Set type: cell line
Association: gene-cell line associations by mutation of gene in cell line
Measurement: gene mutation by data aggregation

Genes (465):
WSCD2, ST6GAL2, ADAMTS20, SPTBN4, USP49, BRCA2, ITGA3, MUC12, PLEKHA6, SLC47A1, ACTL9, SPECC1, HSPA9, PIGW, OR2F2, DLGAP2, B3GLCT, SLC49A4, EPB41L1, AEBP1, MATK, LTN1, ITGA1, RPL7L1, CBLB,
HMCN1, APEH, RUSC2, WBP2, TOGARAM1, RPL3L, CACNA1S, SLC15A2, COL1A2, PKNOX2, ANGPTL3, CHAF1A, MRTFB, EIF1AD, UGGT1, PREPL, TRIM48, DLEC1, MFSD2B, NUTM2D, GOLGB1, TXNDC11, ADGRF3, ZNF804B, GFI1,
HERC1, RFX1, UGT1A8, PDLIM1, FOXA2, SBK1, KIF22, HSPA4L, STOX1, CLASP2, ABCA3, CYP21A2, GATC, CCSER2, ITPR3, PLCG2, CFAP44, EXOC3L1, SCN8A, ZNF250, PRKAG3, HLA-C, TAOK3, FAT3, ARMC9,
KASH5, OR11A1, MELK, PLA2G4E, ENAM, ERCC5, PLCB4, CHPF2, SPON2, ALOXE3, DLGAP5, GRM8, KRT6C, PRKCD, TCF3, FOXN2, MAN2B2, OR10H2, OFD1, GPR50, ZIC4, CDK14, MAPK13, PAWR, SLC12A4,
LRRC15, INO80, ULK1, ZNF142, LHX9, CCDC144CP, PCDHGA12, BAP1, POLM, OR2C3, ATXN3, SLC25A48, A2M, ZNF695, ESPNL, FHIP1B, ZNF133, KCNA6, BRCA1, DVL3, FAM193A, KIAA0930, SIAH2, RMI2, SRRM2,
WDR41, PLCE1, PARP12, IARS1, KMT2C, FCHO1, PCNT, CGB7, SUPT7L, B3GAT1, CLCN2, TRERF1, ST18, OAZ1, TMEM82, NKAIN4, BIRC6, GRIK4, DHX15, RIPOR2, CATSPERT, REXO1, INTS10, ADNP2, RREB1,
MPND, USP54, ARHGAP45, DNMT3L, PIK3CB, GTF3A, F5, DCAF17, USP20, SMARCB1, SYNE1, RAPSN, RAI14, KEL, LRRC18, GALM, CXCL16, NUTM2A, HSPBAP1, POLR1A, FBN1, FBXW2, VWA8, ANKIB1, TRAP1,
IARS2, MYH10, SHANK1, EP300, ABCA7, CHRNB2, ATP10A, ZNF219, SENP5, ADAM33, FZD5, SPAG17, HNRNPR, SMC4, FBN3, PALD1, EDEM1, NLRC5, GOLGA3, HASPIN, MYO1B, FAM120B, DSP, VSTM2L, SLC41A2,
ACHE, ENTREP3, OR52K1, LRP5, PDCD5, MAGI1, TSPOAP1, S1PR5, TESK1, TMEM132C, PITPNA, AKR1A1, OTUD7A, CTAG2, FREM1, COG1, PLAU, DIP2C, DIPK1B, DEPDC1, TRIM7, OR14A2, ABR, LRP3, HTR4,
SCTR, AFAP1L2, SLC17A8, STK39, TMTC2, ZNF675, CHADL, SIPA1, PLA2G4A, GOLGA2, OBSL1, KIRREL1, ADAMTS18, HOOK2, NBPF4, PTPN13, VWF, PAN2, RNF157, ROBO1, FBXW8, NIBAN2, MEGF8, COL24A1, PEAK1,
CBS, NOTUM, EVI5L, CYP2F1, ANKRD27, HBA1, SACS, TTN, STOX2, LRFN1, PAX2, OR2T8, RPN1, XRN1, ZW10, BRD4, CTNS, RAPGEF3, HTRA4, SLC20A1, ADIPOR2, MANEAL, TMEM132E, FPR3, ITPRIPL2,
SF3B1, RNF216, DPP7, BLTP1, NOP2, FARSB, OR56B1, DDO, INPP4A, CFAP46, MRPL3, SMTN, ORC3, DERL1, ORC5, TKT, PUM1, POM121, TRIOBP, OTOA, HDGFL1, RB1CC1, TMEM132D, CNTNAP3, VPS13D,
KCNU1, KRTAP10-2, SMARCA4, AKTIP, RECQL5, SOX9, AP3S2, ATXN2L, P2RX3, ATN1, ATF6, ZNF324B, PGR, SLC7A14, KRT40, TERF1, MYSM1, ACTR3B, ZNF195, SCG2, SI, OR5AN1, THBS1, EXOSC8, BZW2,
TOPORS, SLC37A4, CD274, ZNF337, NWD1, DNAH2, ZNF418, MROH7, HBS1L, KLK4, PLAG1, FBH1, SYCP2, CNGB1, HKDC1, CCDC74B, SPATA2, ADAMTS9, COL4A4, MPHOSPH8, NEIL2, ALKBH2, NOTCH1, ZSCAN1, CHRM4,
TNXB, SPEN, ANKRD13D, COPS8, MC4R, APOL3, GIGYF2, ALOX12B, ZNF574, RNASE4, NAIF1, PLCH2, DAPK1, WDR5, NUP93, ARL11, TNR, FAM186B, CIMIP2A, PHF20L1, PTGFRN, FRYL, TRIM51, MYO9B, MEX3D,
GOLGA6C, PRKDC, FAM47A, ALPK1, TTC7A, OGFOD1, SCRT2, DYDC2, IFITM2, COL6A2, ELAVL4, L3MBTL1, CD163L1, TBC1D4, ZRSR2P1, SLIT1, OLIG2, ROBO2, HOXA1, GABBR2, ARHGAP24, ATF6B, MED13L, FUT5, LTBP4,
ADGRV1, ATAD5, RYR3, RFWD3, SLC12A7, RBP3, EIF2AK4, HECA, OR1K1, SULT1A1, IFT56, FAT1, KIF3A, VENTX, XIAP, HOXC8, FAM90A20, HS3ST2, MUC4, GOLGA8H, CCDC40, ST6GALNAC3, TMC2, ALDH1A1, RPS19BP1,
COL22A1, SCO2, CD28, DCST1, SLC16A13, AFF1, TEP1, PTPRB, CDH23, ZNF74, SP7, ZC3H12C, MLLT1, NCAPD3, CYP2D6, ACY1, ZFP36L2, ATAD2, TCP11L1, TCF20, SCN3B, FASN, OR2D2, SYT17, ZNF175,
COL6A6, TCFL5, GRB10, OTOGL, HAUS5, AGRN, CSF2RB, SPATA31F1, DCDC1, ANO7, OTUD7B, MIIP, DOT1L, SLC16A3, CIITA

Gene set: RCC10RGB
A immortal human kidney-derived cell line cell that has the characteristics: Kidney carcinoma from a Japanese patient. Cell growth is slow. (Cell Line Ontology, CLO_0050890)
